GO term: dipeptide import across plasma membrane
Species: Saccharomyces cerevisiae S288C
Database: Gene Ontology annotations
Description: The directed movement of a dipeptide from outside of a cell, across the plasma membrane and into the cytosol.
Identifier: GO:0140206
Parent terms: is a dipeptide transmembrane transport; is a oligopeptide import across plasma membrane
Aspect: biological process
Evidence codes: IBA biological aspect of ancestor

Genes annotated directly (1):
- PTR2 (Ptr2p): involved in, IBA
